Gene set: Chorioretinitis
Species: Homo sapiens
Database: Enrichr library Rare Diseases AutoRIF Gene Lists
Set type: genes associated with a disease
Resource: https://amp.pharm.mssm.edu/geneshot/

Genes (140):
CXCR3, CXCL10, C7, BAD, PRL, LAT, NCF2, STAR, REN, FES, ITCH, SH2D1A, ERAP2, CTNS, CHAT, EPCAM, RPE, POR, ICAM1, SCT, KIT, AVIL, ERG, MCAM, CRP,
RAN, HLA-B, BDNF, CNGB3, AMPH, ARC, CD19, NOX4, PI3, AFP, GDNF, C3, CYBB, TGFB2, SMS, IL17C, RAC2, TG, NOD2, C5, DHPS, KIR3DL1, VEGFA, PIP, MAG,
HP, IL1A, TGFB1, POLK, CD4, PDCD1, MAPDA, ABO, NLRP3, C4A, P2RX7, NGF, FOXP3, CAPS2, MARCO, CXCL8, KIR2DL2, POLE, IL10, CD22, MARS1, CD2, SRI, BCR, CAPS,
KIR2DL1, PSCA, BOLL, FRY, TNF, NUTM1, CD34, PSD, LUM, IL2RA, MOG, KIR2DS1, MCC, RP1, BRD4, KIR3DS1, GAA, DHFR, KLHL27, PGP, MAL, BID, CD68, OLAH, GAST,
NMNAT1, NTM, IL6, IL1B, NAPB, OAT, GFAP, PVR, CXCL9, POMC, TECPR2, DR1, C2, PKD2, CFP, IDE, HLA-A, ALK, STAT1, CFH, SAG, FAS, STAT2, ABCA4, KIR2DS2,
CCL2, FOS, CCL11, IL21, CPS1, SRF, PALM, CIC, PKHD1, ICAM2, ERAP1, RECK, FASLG, ISG15, HLA-C
